Organism: Homo sapiens
Source: TFLink, small- and large-scale evidence

Targets (1094):
SAFB2, CCNA2, CNPY3, JADE2, SLC16A14, ZNF221, RNF220, ARHGAP17, ARSI, ACLY, TIMM9, GBA1, GRN, TRIM39, CAPS2, GOLM2, RPP25L, CADPS, RPS14, TP53BP2, TMEM170B, TAP2, TTC21A, CRYM, DDX5,
CASP9, HSP90AB1, MPLKIP, MAPKAPK5, DMKN, MRPS31, MCCC1, PSMA6, KCNK1, NDE1, MYO1D, DLG2, NUDT15, FBXO31, PWP1, ZC3HC1, UBQLN4, GSX1, UBOX5, HNRNPL, TK2, DDX54, APLP1, DAB1, USPL1,
RASAL2, RGMB, SMAD2, ZFP82, MED21, HNRNPH2, EEF1D, BCL9, GRPEL2, STOX1, RNF38, MBD4, TMEM167B, HMGB1, SLCO2A1, RMDN1, PCSK5, GAD2, NDUFS7, NR0B2, MYL12A, MYL6, EMG1, GABARAPL1, RPL3,
MTUS1, PIPOX, TRMT13, PDE4D, TTC23, FCHO2, DMAC2L, FAXDC2, EIF2D, KRT80, IFIT1, PIP4K2C, IFT56, PIGL, CDC14A, IFT122, DTWD2, PARP9, ZNF597, GSTO1, ZNF569, OSGIN1, SLC14A2, PIK3R1, C12orf76,
NADK2, RANBP3L, PCSK1, TBX18, DNAJA3, SEC23B, INTS5, OSBPL7, ATP6V0A1, NBEA, R3HCC1, PTRHD1, TGIF1, PDE11A, EXOSC3, YIPF5, NDST4, PEX13, HJURP, ZNF425, SHROOM3, TAFA2, PHACTR3, GREM2, LTBP1,
ZNF688, TLK2, SF3A3, EIF2B3, SPAG1, ZNF48, CXCL8, MTFR1, ACOT13, ALG3, TESC, RAI14, IRF6, MAP2K5, CHD9, ZNF570, STK16, RAP1B, CHD1L, GFI1, GOLGA8A, LRRC40, CARTPT, FAM174A, ZNF66,
GLRX2, C1orf53, RESF1, GSTCD, UBL7, RGS5, ZFAND1, OMA1, CLMP, EYA4, NUBPL, STRN3, PGD, SLC36A4, DOCK7, ABHD12, PYROXD1, NSA2, ARHGAP28, ARID1A, NAA60, PTPRD, TDRD10, STXBP3, ALG10B,
NME2, ADORA2A, ANXA2R, ADD2, GNG4, STX18, SC5D, TADA3, TCF4, ZNF780A, ADNP, TAF1A, ADAP2, KLHDC9, PTP4A2, AKTIP, CALM2, TBCE, ZBTB20, INCA1, RFC3, S1PR1, NDUFAF1, SHARPIN, SLC35F3,
MAST4, APOL2, ETS2, TBC1D19, ARID2, ZNF416, TVP23C, CTH, ZNF383, ADD3, DCTPP1, B4GALNT1, RFX5, GJA1, NCAM1, TMEM132A, SCO2, GLS2, ECE2, SEPTIN9, SMG8, GLB1L, ENDOD1, AP5M1, ZNF548,
GSTK1, PHGDH, SYNRG, LMAN2, LMBRD2, CAMK4, CACNA1E, ARHGEF2, CACNA1A, OTUD7A, NAA16, PSMD3, ZMPSTE24, ANO8, MPV17L2, DNAJC25, PNP, LSM5, KANSL3, CCDC180, ATF7IP, SYCP2L, NPAS3, MLEC, SKP2,
ZSCAN31, NEMF, NAE1, DDR1, KLHL7, BCAS2, FAM13A, ZNF775, CRELD1, PPP2R3C, MOB4, LYRM7, PARK7, MTR, SMG6, DHRS13, BRD1, CDIP1, TEX9, METTL15, THAP1, MED23, ABR, NSL1, PRKAB1,
METTL6, ZNF891, TBPL1, TMED1, CFAP410, NLRC5, RAD9B, TICAM2, DRAM2, TIGD1, TUBG2, CNKSR3, KDM2A, SCOC, SEC13, ENAH, ZNF706, MAP3K7, TXNRD2, BRWD1, CALM3, SNX24, RBBP5, ZDHHC6, ZNF689,
MED26, MADD, SRRM5, SLC2A11, PDPN, BCORL1, STKLD1, ARMC5, GTSF1, STING1, PHIP, ZNF155, SELENOP, TPRG1, YIF1A, DSTYK, SEC22B, RDH10, SH3RF2, SNRPD1, RBMS3, ARB2A, GAB1, ALKBH7, PRKAG2,
PPP6R1, KIFC3, ZNF121, ATP10D, SGK1, NUF2, SMARCD2, SLC39A3, TMX2, COMMD2, CFAP90, PTPN9, LYPD5, ZNF567, METTL3, FBXO3, RCAN1, GUK1, KRTDAP, NSUN7, KDM6B, POGLUT1, BMPR1B, WASF3, IGF2BP3,
AP3S2, AK5, HMGB2, CRAT, CDK12, SLC30A10, PALM2AKAP2, SNW1, STC2, RIMOC1, SEC16B, BNIP1, TSC22D1, EPDR1, PIGK, EIF2S3, PORCN, TOB2, EEF1AKMT4, MS4A8, PARP2, ZNF345, UAP1, SASH1, DNAJC12,
CECR2, PEX3, ABHD2, PRDM6, SPAG9, TCHP, PDK1, EIF5A2, RAB30, TDO2, CERCAM, GFRA3, JMJD1C, XPO6, NSMCE4A, EXOC5, ZNF224, GFM2, RITA1, STRC, COX16, SREBF1, NOXRED1, ANXA2, TM2D2,
EGR3, EML2, MFSD8, MICALL1, COA8, RTTN, BORCS5, UQCC1, GARIN2, PPP1R12A, CH25H, ZNF8, COQ4, SCAND3, NR4A2, NDST1, B4GAT1, EMC4, RAD52, ABCA7, THOC5, ECHDC3, ZNF808, FMO5, LCORL,
CYP4F3, THSD4, GPN1, TDP2, TRDMT1, SLC25A44, IRGQ, SLC36A1, ZNF599, RNF145, AARSD1, TBX3, WDR36, ZNF264, TOP3B, ELMOD3, CT62, RCOR3, SPOCD1, ZNRD2, SEMA3A, ARMH3, RAB4A, CCT6B, LRIF1,
FGD6, TRMT1, RASGRP3, C19orf12, INO80C, SCNM1, STUM, ANKRD7, IGFLR1, NSG2, KAT7, MFAP3L, TM7SF3, USP1, TEDC1, UBAP2, TAC1, POLR3A, TBX6, FNBP4, TSPAN9, FAM174B, B9D2, GATA6, DDX20,
NOTCH1, ZNF527, NRAS, PRPF19, HRCT1, C9orf72, OTUD7B, TAF2, RETSAT, ADRA1A, HEMK2, EFL1, ZNF391, ENKD1, HEXIM1, INTS14, NKX2-1, PSG5, DDX41, RBM34, VPS51, TMEM177, BRD4, LRRTM3, LMBR1,
TMT1A, PRNT, LRRIQ3, NKAIN4, MVB12A, SNX25, MTOR, TRIM4, PARP12, DST, ZNF875, CREM, LIN54, RDH12, LGALS8, TRAF4, NUP155, PPOX, RSPH3, TVP23B, MSL2, MED8, CENPL, KIF5B, TEFM,
C9orf40, ZNF579, TBXA2R, KRR1, TRUB2, HEATR5A, HMGA2, LTA4H, HS3ST3A1, BACH2, SERTAD3, ZNF140, HNRNPU, VPS29, CD24, ATXN7L1, TMCO1, PMP22, NCAPG2, ARHGAP32, FBXW7, TBL1XR1, PBX1, HTR3A, VEZT,
NPHS1, PDE4B, ETV4, ETFDH, ARPC3, TFAP2A, SCAMP3, USP53, ZNF385A, KIAA0586, SEH1L, DARS2, DISP1, THAP7, ANKRD40, SLC38A6, TRMO, ADGRB1, DNAJC25-GNG10, KLHL27, TSLIG3B, COG8, MAN2C1, DUSP26, UBE4B,
ZNF470, PKHD1, CHPF, IMMP2L, PANX3, DNAJC16, MAST3, RHOT1, MRPL24, TRIB1, PPIG, FPGT, PRDM1, CLASP1, ANKRD26, ATG4C, TTLL7, JMJD6, UBE2T, TIPE2, SRP54, ZFP28, SLC43A1, SASS6, EXO5,
GTPBP3, FBXL20, CAGE1, TTI2, BRF1, SIAH1, THADA, INPP4B, SFRP4, PHLDA1, ENC1, PDIK1L, RPL37, RERE, DERL1, IPO4, GNB2, HYKK, ARPC4-TTLL3, GPX8, IFI44L, LIG1, PRKRA, HSD17B4, BRK1,
JOSD1, SIX2, TPM1, DHX16, DENND2B, ITIH4, CHD1, SIRT4, SEMA6A, PDZRN4, TRMT5, PGAP2, PRSS27, AP2A1, TRAPPC9, IGLV3-1, VPS25, DDIT4, TLE6, ZIC2, ZNF283, CFAP206, BBC3, ERAS, FZD7,
SSH2, LAMTOR2, UBE2D1, MON1A, ADGRV1, RARB, TIMM22, GPATCH3, AURKAIP1, KIF23, PFKFB3, LONP1, ARPC4, AOC1, CHST8, FGFBP3, TRIM15, ZNF587B, C12orf42, SLC11A2, ZNF487, INTS12, CPNE8, FBXL14, TSC22D2,
KLHDC8A, EAF1, RPL10, EPHA7, SLC7A7, REPIN1, MGAT5B, BROX, NSUN4, NRXN3, ZNF784, ZSCAN26, VAX1, LOXL1, UBE2D3, SRP14, TRAPPC2, PITX3, MRPL44, SYT9, HSDL2, UGT8, MAF1, SRSF4, YWHAQ,
ZNF443, POU2F2, ARHGEF12, AGPAT4, ZBTB35, CCDC121, ZNF181, VKORC1, PCDHGB2, SLC4A2, ZNF518A, BIRC3, HBS1L, ITGB3BP, ARIH1, CCDC134, ECSIT, SRSF11, SLC27A5, ZNF414, ZC3H12C, HLTF, NOXA1, FRA10AC1, PTGES3L,
CABP1, LGALS1, SEC14L1, ALDH4A1, C19orf47, RXYLT1, UBA2, UMPS, U2SURP, UQCC2, MAFG, HSPA4L, ZNF225, TMBIM4, SNX14, TMEM91, NBPF1, MLLT3, ATG12, ARID1B, UBA52, NIP7, MRPL21, UACA, PIK3C2B,
C1orf159, CDK5RAP1, NEK9, METTL23, SPRYD7, UBE2L6, ZNF223, SART3, NOL3, CIMIP6, GPR85, FBXO27, ACTB, FGFR1, HDAC4, ZNF540, PKD2, NLGN1, KPNB1, THAP10, CEP85L, EHD1, ADK, G2E3, NME1,
OASL, ZFP57, MED18, ISOC1, CCDC192, ENTREP1, CHRM3, FAM76A, MET, IMPDH2, RPL39L, EXD3, PHF12, COPS7B, C17orf75, CRHR1, TRIM14, DRG2, ACAD10, TRAPPC2B, TARS2, ENO2, FSD2, AHNAK, GALNT12,
PCK1, TMEM126B, CACTIN, DNAJC1, PAAF1, VGLL4, DOC2A, ZNF25, H3-3A, SSBP2, NEUROD4, MCTP2, LAMA4, CD68, ITGA3, PJVK, BMS1, RAF1, HSPA9, CANX, PANK1, ST8SIA1, ZNF232, MIPOL1, GOLGA3,
PPP1R42, FADS1, CNIH3, NGDN, ZNF566, TSKU, ZNF529, PROSER3, ERBB3, KIAA1586, MRPS23, MAP1LC3B, CCKAR, TRABD, DCTN1, CLIC4, CIRBP, NSMCE2, LRRC49, ZMYM3, BSDC1, COPG1, EFCAB7, PAFAH2, ZFP30,
GLA, USP44, PITX1, MAPK4, QRFPR, LRP3, PLD3, SHKBP1, CALM1, DDB2, SPECC1L, ACTN1, CFAP61, ATPAF1, SYNGR4, NOSIP, EZR, MTF2, ALOX12B, LRIG3, IL1RAP, ESM1, GAS7, AKT2, TMEM101,
HTR5A, RABGAP1L, COQ3, PDE4C, HDAC5, CIT, RPL7, ANKRD13C, OSTM1, ZNF544, ZCCHC4, ODF2L, B3GNT6, BTBD6, UBXN7, REPS1, ZSWIM7, TOMM40L, RPSA, ABI2, FRMD6, ADAT3, ABHD18, USP32, SRP72,
SOD2, SCN2A, NDUFB7, SLC17A7, USP30, NBPF15, SAMD5, PTPA, EEF1AKMT4-ECE2, ZNF521, INTS6L, MTLN, FBXL19, CEP350, PCOLCE, COQ8B, ZNF585B, CLK1, WDR11, ALG10, TAB1, NR2F1, GSS, MARVELD2, RUFY3,
OGFRL1, ZNF329, KANK1, ZNF398, BAG5, COPS4, CCDC107, TMEM79, SPRY2, SNRNP27, CDIPT, GNAL, MBP, MFSD6, EZH1, CMTR1, ARHGAP15, PUS10, SCP2, ACBD5, CDK5, DMAP1, CHMP4A, ANKRD13C-DT, VTI1A,
SCAMP4, SLC24A1, HACD1, DNAJB12, S100A4, RPA2, EPB41L1, SUPT5H, ITSN1, RCAN2, TUBA1A, CCDC141, TGFBR2, ODAD4, LONRF3, TEX38, PRICKLE2, TMED7, SCG2, CABLES1, PRRG1, SLC14A1, EPB41L4A, PPP1R16A, CD302,
CAMTA1, EXOSC6, BTG1, SLC16A10, HNRNPD, FAM117A, RNF217, AP3B1, USP48, DAGLB, PXMP4, FOXJ3, SUGCT, FASTKD5, PKN3, SYCE1L, ENPP3, EPHX1, TIFA, PTGES3, MBTPS2, FRMD4A, TXNDC15, COA4, GSTA4,
TRAFD1, CDC37L1, SMARCC2, SMG5, ZNF10, STMND1, POLB, PPM1D, MIR9-1HG, SYNE1, EIF4E2, SAMD4B, FCGR2A, BRAP, PLCXD2, SYTL2, ZKSCAN8, TNNI3K, TPD52L1, ZNF35, VPS13A, GPR141, SUCO, SPAG4, ADAT2,
CISD2, ASXL1, IMPDH1, LRRC71, TUT1, RELT, IDS, HS1BP3, NEDD4L, FAM24B, ZNF354B, CCNT1, DHRS9, CBLL1, VWA8, CNPY1, TSG101, ZNF616, CGRRF1, WDR62, KIF1C, TIPIN, LRRC17, HSPB6, ZNF790,
VAMP1, FBXO21, ADAMTS1, ING3, STK10, ATP8B1, MARVELD3, ZNF576, STARD5, LMNTD1, RPL27, CPEB4, ATP6AP2, TATDN3, RPS6KA1, CATSPERD, HMGCS2, IGHMBP2, STK35, CHEK2, CLIP1, PRMT5, KRABD3, VPS13B, FOSL2,
TINF2, TMEM116, LIPA, ZMYM1, CYP20A1, GORASP1, PAFAH1B3, CCNC, CAB39L, GPR6, OXSR1, ZNF501, PRORP, PHB2, TMEM198, TTLL12, TTC19, KDM1A, PDE1B

Transcription factor: ZNF549 (zinc finger protein 549)
